ionic stress resistance: decreased (calcium dichloride)
Saccharomyces cerevisiae S288C, Saccharomyces Genome Database phenotype annotations

Parent terms: is a ionic stress resistance: decreased

Genes whose perturbation gives this phenotype (5):
- CHO1 (CDP-diacylglycerol-serine O-phosphatidyltransferase): null, classical genetics PMID:8026579
- HHY1 (Hhy1p): null, classical genetics, similar phenotype observed with 10mM MnCl2 and 4mM ZnCl2 PMID:20043226
- PGM2 (phosphoglucomutase PGM2): null, classical genetics, YPGal (2%) PMID:15252028
- REF2 (RNA-processing protein REF2): null, classical genetics PMID:20028335
- SHP1 (protein phosphatase regulator SHP1): null, classical genetics PMID:20028335
